Phenotype: Mizuo phenomenon
Species: Homo sapiens
Database: Human Phenotype Ontology gene annotations
Description: Change in the color of the fundus from red in the dark-adapted state to golden immediately or shortly after the onset of the light. The color of the fundus reflex in the light adapted state has also been described as golden-yellow, gray-white, and yellow-white. This reflex can appear either homogeneous or in streaks in the fundus. The retinal vessels appear to be protruding in contrast to the radiant background. Dark adaptation leads to disappearance of the unusual fundus coloration [Digital Journal of Ophthalmology 2008; Volume 14, Number 14].
Identifier: HP:0030824
Synonyms: Mizuo-Nakamura phenomenon
Parent terms: is a Abnormal fundus morphology

Genes with this phenotype in their diseases (3):
- GRK1 (G protein-coupled receptor kinase 1): Oguchi disease-2 (OMIM:613411); Oguchi disease (ORPHA:75382, very frequent)
- RS1 (retinoschisin 1): X-linked retinoschisis (ORPHA:792, occasional); X-linked retinoschisis (OMIM:312700, 4/4)
- SAG (S-antigen visual arrestin): Oguchi disease (ORPHA:75382, very frequent); Oguchi disease-1 (OMIM:258100, 6/6)
